Favorable prognostic genes in Thyroid Carcinoma (TCGA)
Homo sapiens, Human Protein Atlas

Genes (55):
- TUBB4B (tubulin beta 4B class IVb): (potential, p 2.12e-4)
- CKLF (chemokine like factor): (potential, p 2.36e-4)
- RPS27L (ribosomal protein S27 like): (potential, p 2.11e-4)
- LPAR5 (lysophosphatidic acid receptor 5): (potential, p 5.48e-4)
- CNFN (cornifelin): (potential, p 3.22e-5)
- HECTD3 (HECT domain E3 ubiquitin protein ligase 3): (potential, p 1.56e-4)
- IKZF2 (IKAROS family zinc finger 2): (potential, p 4.68e-4)
- TIAM1 (TIAM Rac1 associated GEF 1): (potential, p 6.81e-4)
- LIPH (lipase H): (potential, p 4.37e-4)
- MST1R (macrophage stimulating 1 receptor): (potential, p 6.59e-4)
- HIKESHI (heat shock protein nuclear import factor hikeshi): (potential, p 9.95e-4)
- PIGR (polymeric immunoglobulin receptor): (potential, p 1.91e-4)
- CITED1 (Cbp/p300 interacting transactivator with ED-rich tail 1): (potential, p 4.02e-4)
- ISCA2 (iron-sulfur cluster assembly 2): (potential, p 2.77e-4)
- ATP13A4 (ATPase 13A4): (potential, p 1.91e-4)
- MPV17 (mitochondrial inner membrane protein MPV17): (potential, p 2.46e-4)
- CCND3 (cyclin D3): (potential, p 2.95e-4)
- RTP4 (receptor transporter protein 4): (potential, p 3.63e-4)
- FRMD3 (FERM domain containing 3): (potential, p 6.15e-4)
- GLTP (glycolipid transfer protein): (potential, p 2.18e-4)
- STRADB (STE20 related adaptor beta): (potential, p 4.37e-4)
- TMT1B (thiol methyltransferase 1B): (potential, p 4.84e-4)
- FGF1 (fibroblast growth factor 1): (potential, p 6.46e-5)
- NINJ1 (ninjurin 1): (potential, p 1.07e-5)
- TPD52L1 (TPD52 like 1): (potential, p 4.24e-4)
- PRSS22 (serine protease 22): (potential, p 1.08e-4)
- THRSP (thyroid hormone responsive): (potential, p 5.93e-4)
- GZMM (granzyme M): (potential, p 6.16e-4)
- STARD10 (StAR related lipid transfer domain containing 10): (potential, p 9.84e-4)
- KRT15 (keratin 15): (potential, p 1.72e-4)
- EFHD2 (EF-hand domain family member D2): (potential, p 7.91e-4)
- CLDN2 (claudin 2): (potential, p 2.00e-4)
- FAM111B (FAM111 trypsin like peptidase B): (potential, p 3.69e-4)
- TRIM47 (tripartite motif containing 47): (potential, p 2.07e-4)
- RABGGTA (Rab geranylgeranyltransferase subunit alpha): (potential, p 8.66e-4)
- ZCCHC12 (zinc finger CCHC-type containing 12): (potential, p 4.73e-5)
- CLDN10 (claudin 10): (potential, p 3.07e-5)
- TRIM21 (tripartite motif containing 21): (potential, p 3.75e-6)
- PANK4 (pantothenate kinase 4 (inactive)): (potential, p 3.05e-4)
- ADORA3 (adenosine A3 receptor): (potential, p 1.67e-5)
- DTX4 (deltex E3 ubiquitin ligase 4): (potential, p 8.84e-4)
- VAMP8 (vesicle associated membrane protein 8): (potential, p 1.76e-4)
- GGTLC3 (gamma-glutamyltransferase light chain family member 3): (potential, p 9.74e-5)
- TMEM156 (transmembrane protein 156): (potential, p 8.65e-4)
- IRF9 (interferon regulatory factor 9): (potential, p 4.85e-4)
- KLK12 (kallikrein related peptidase 12): (potential, p 1.23e-5)
- CD47 (CD47 molecule): (potential, p 4.20e-4)
- E2F1 (E2F transcription factor 1): (potential, p 8.78e-4)
- KCTD14 (potassium channel tetramerization domain containing 14): (potential, p 8.01e-4)
- ANXA1 (annexin A1): (potential, p 8.16e-4)
- ADRA1B (adrenoceptor alpha 1B): (potential, p 7.74e-4)
- CLDN7 (claudin 7): (potential, p 1.11e-4)
- SYNC (syncoilin, intermediate filament protein): (potential, p 3.15e-5)
- GALE (UDP-galactose-4-epimerase): (potential, p 3.79e-4)
- PSME1 (proteasome activator subunit 1): (potential, p 1.95e-4)
